Organism: Mus musculus
Source: CellMarker 2.0
Tissue: Ovary
Condition: normal

Marker genes (15):
- Dazl (deleted in azoospermia-like): experiment (PMID 33754040, 34715637)
- Ddx4 (DEAD box helicase 4): reported as Mvh; experiment (PMID 33754040, 34715637)
- Dppa3 (developmental pluripotency-associated 3): reported as Stella; experiment (PMID 34715637)
- Figla (folliculogenesis specific basic helix-loop-helix): experiment (PMID 34715637)
- Fragilis: experiment (PMID 34715637)
- Pard6a (par-6 family cell polarity regulator alpha): reported as Par6; experiment (PMID 19809506)
- Pou5f1 (POU domain, class 5, transcription factor 1): reported as Oct4; experiment (PMID 11804789, 15162515, 34715637)
- Prdm1 (PR domain containing 1, with ZNF domain): reported as Blimp1; experiment (PMID 34715637)
- Stat3 (signal transducer and activator of transcription 3): experiment (PMID 33754040)
- Sycp1 (synaptonemal complex protein 1): experiment (PMID 34715637)
- Sycp2 (synaptonemal complex protein 2): experiment (PMID 34715637)
- Sycp3 (synaptonemal complex protein 3): experiment (PMID 34715637)
- Zp1 (zona pellucida glycoprotein 1): experiment (PMID 34715637)
- Zp2 (zona pellucida glycoprotein 2): experiment (PMID 34715637)
- Zp3 (zona pellucida glycoprotein 3): experiment (PMID 34715637)

Cell type: Germ cell, Ovary
Cell Ontology: CL:0000586
Papers: Sexually dimorphic expression of Gata-2 during mouse gonad development. Mechanisms of development 2002 (PMID 11804789) | HMG box transcription factor gene Hbp1 is expressed in germ cells of the developing mouse testis. Developmental dynamics : an official publication of the American Association of 2004 (PMID 15162515) | PAR6, a potential marker for the germ cells selected to form primordial follicles in mouse ovary. PloS one 2009 (PMID 19809506) | Single-cell transcriptome landscape of ovarian cells during primordial follicle assembly in mice. PLoS biology 2020 (PMID 33351795) | Single-cell transcriptome dissection of the toxic impact of Di (16-ethylhexyl) phthalate on primordial follicle assembly. Theranostics 2021 (PMID 33754040) | Generation of offspring-producing 3D ovarian organoids derived from female germline stem cells and their application in toxicological detection. Biomaterials 2021 (PMID 34715637)
